Gene list: Bone marrow_CT2_CD8 naive
Species: Homo sapiens
Database: Harmonizome dataset HuBMAP ASCT+B Augmented with RNA-seq Coexpression
Set type: cell type
Association: gene-cell type associations from curated genetic association studies
Measurement: association by various assays and literature curation

Genes (7):
CD4, NCOR2, CD8A, AQP3, CCR7, CD3D, IL7R
